Organism: Homo sapiens
Source: Probes & Drugs

Targets (5):
- SSTR1 (somatostatin receptor 1): cellular pActivity 8.8
- SSTR2 (somatostatin receptor 2): cellular pActivity 5.76
- SSTR3 (somatostatin receptor 3): cellular pActivity 5.53
- SSTR4 (somatostatin receptor 4): cellular pActivity 5.7
- SSTR5 (somatostatin receptor 5): cellular pActivity 5.35

Compound: CHEMBL71723
